GO term: histone H3K23ac reader activity
Species: Gallus gallus
Database: Gene Ontology annotations
Description: A histone reader that recognizes a histone H3 acetylated at lysine 23.
Identifier: GO:0140118
Parent terms: is a histone H3 reader activity
Aspect: molecular function
Evidence codes: IEA electronic annotation

Genes annotated directly (1):
- TRIM24 (tripartite motif containing 24): enables, IEA
